# WAY-277804

Organism: Homo sapiens
Source: Probes & Drugs

Targets (8):
- FFP: biochemical pActivity 4.1
- RECQL (RecQ like helicase): biochemical pActivity 4.45
- POLB (DNA polymerase beta): biochemical pActivity 4.9
- MEN1 (menin 1): biochemical pActivity 4.45
- NPSR1 (neuropeptide S receptor 1): biochemical pActivity 4.9
- KMT2A (lysine methyltransferase 2A): biochemical pActivity 4.45
- HSD17B10 (hydroxysteroid 17-beta dehydrogenase 10): biochemical pActivity 4.4
- TSHR (thyroid stimulating hormone receptor): biochemical pActivity 4.7
